Organism: Homo sapiens
Source: miEAA, GO Annotations indirect mature

microRNAs (48):
hsa-miR-24-3p hsa-miR-6825-5p hsa-miR-3179 hsa-miR-181a-5p hsa-miR-3135b hsa-miR-4284 hsa-miR-526b-5p hsa-miR-4772-3p hsa-miR-122-5p hsa-miR-6763-5p hsa-miR-6773-3p hsa-miR-215-3p hsa-miR-6813-5p hsa-miR-5186 hsa-miR-5698 hsa-miR-342-3p hsa-miR-185-3p hsa-miR-6879-3p hsa-miR-6085 hsa-miR-1343-5p hsa-miR-539-3p hsa-miR-504-3p hsa-miR-5693 hsa-miR-1296-3p hsa-miR-500b-3p
hsa-miR-16-5p hsa-miR-3202 hsa-miR-4634 hsa-miR-9-5p hsa-miR-8057 hsa-miR-485-3p hsa-miR-143-5p hsa-miR-4745-5p hsa-miR-939-5p hsa-miR-7106-5p hsa-miR-1304-3p hsa-miR-3652 hsa-miR-4476 hsa-miR-491-5p hsa-miR-3150a-3p hsa-miR-6890-3p hsa-miR-4481 hsa-miR-6499-3p hsa-miR-4430 hsa-miR-6876-5p hsa-miR-6871-5p hsa-miR-5580-3p hsa-miR-3175

microRNA set: iduronate-2-sulfatase activity (GO:0004423)
